Ganglioside GT3 (d18:0/24:0)
Homo sapiens, Harmonizome dataset HMDB Metabolites of Enzymes

Link: http://www.hmdb.ca/metabolites/HMDB12062
Set type: metabolite
Association: protein-metabolite associations by manual literature curation
Measurement: association by literature curation

Genes (39):
B3GALT5, B3GNT5, CD1A, CD1B, CD1C, CD1D, CD1E, CPTP, GBA2, GBGT1, GLTP, GLTPD2, GM2A, GPAA1, LBP, NPC2, PIGA, PIGB, PIGC, PIGF, PIGG, PIGH, PIGK, PIGL, PIGM,
PIGN, PIGO, PIGP, PIGQ, PIGS, PIGT, PIGU, PIGV, PIGW, PIGX, PIGY, PIGZ, PLEKHA8, PLEKHA8P1
